# respiratory chain complex IV

Organism: Xenopus laevis
Source: Gene Ontology annotations
Aspect: cellular component
Evidence codes: IEA electronic annotation

A part of the respiratory chain, containing the 13 polypeptide subunits of cytochrome c oxidase, including cytochrome a and cytochrome a3. Catalyzes the oxidation of reduced cytochrome c by dioxygen (O2).

Genes annotated directly: part of, IEA (18):
- cox5b.2.L (cytochrome c oxidase subunit Vb, gene 2 L homeolog)
- cox4i2.S (cytochrome c oxidase subunit 4I2 S homeolog)
- cox7b.L (cytochrome c oxidase subunit VIIb L homeolog)
- cox5a.L (cytochrome c oxidase subunit Va L homeolog)
- cox7a2.L (cytochrome c oxidase subunit 7A2 L homeolog)
- cox6c.S (cytochrome c oxidase subunit VIc S homeolog)
- cox4i1.S (cytochrome c oxidase subunit IV isoform 1 S homeolog)
- cox7a2l.L (cytochrome c oxidase subunit VIIa polypeptide 2 like L homeolog)
- cox7c.S (cytochrome c oxidase subunit VIIc S homeolog)
- cox5b.L (cytochrome c oxidase subunit Vb, gene 1 L homeolog)
- cox7c.L (cytochrome c oxidase subunit VIIc L homeolog)
- cox7a2.S (cytochrome c oxidase subunit 7A2 S homeolog)
- cox6b1.S (cytochrome c oxidase subunit VIb polypeptide 1 (ubiquitous) S homeolog)
- cox7b.S (cytochrome c oxidase subunit VIIb S homeolog)
- cox4i2.L (cytochrome c oxidase subunit 4I2 L homeolog)
- cox5b.S (cytochrome c oxidase subunit Vb, gene 1 S homeolog)
- cox5a.S (cytochrome c oxidase subunit Va S homeolog)
- cox6c.L (cytochrome c oxidase subunit VIc L homeolog)

Identifier: GO:0045277
Synonyms: cytochrome c oxidase complex
Parent terms: is a cytochrome complex; is a respiratory chain complex; is a transmembrane transporter complex; is a oxidoreductase complex
